microRNA set: KRTAP3-3
Species: Homo sapiens
Database: miEAA, miRTarBase mature

microRNAs (1):
hsa-miR-335-5p
